Organism: Homo sapiens
Source: Enrichr library DepMap WG CRISPR Screens Broad CellLines 2019
Set type: genes whose CRISPR knockout reduces the fitness of a cancer cell line
Resource: https://depmap.org/

Genes (429):
AAAS, ABL1, ABRAXAS1, ACACA, ACD, ACHE, ACLY, ACOT12, ACTG1, ACTR5, AFDN, AIP, AKIRIN1, ALG12, ALG5, ALG8, ANKFY1, ANKH, ANKRD17, APLNR, ARF1, ARF6, ARHGAP1, ARID3A, ARMC5,
ARPC2, ATG2A, ATMIN, ATP5F1A, ATP5MG, ATP5PB, ATP5PF, ATP6V0E1, B4GALT5, BEND3, BRAT1, BRD1, BRIP1, BTAF1, C17orf58, C17orf75, C19orf25, C1QTNF9B, CAND1, CARM1, CBLC, CBLN1, CCDC6, CCDC78, CCP110,
CDH2, CDK12, CDRT15P3, CEACAM6, CENPP, CEP135, CEP152, CEPT1, CERS2, CHD1, CHKA, CHLSN, CHTOP, CILP2, CIMIP2A, CLCC1, CMIP, CNP, COG6, COG7, COIL, COMMD8, COPS9, COQ5, COQ7,
COX11, CPAP, CPM, CRX, CTDSP2, CTNND1, CTXN1, CWC25, CXCL12, CYB5B, CYP4F11, DACT3, DCAF15, DCPS, DDI2, DDX19B, DDX28, DERL2, DIDO1, DLG5, DLST, DNAJB1, DOCK6, DOCK7, DOLPP1,
DPH2, DPM3, DPY30, DROSHA, DYNC1LI2, E2F1, ECT2L, EFR3A, EIF2AK4, EIF4EBP1, EIPR1, ELOVL1, ELP4, EMC6, ENY2, ESPN, ESRRA, EXOC2, F11R, FAM229A, FASN, FBN3, FBXW11, FCHO2, FDX2,
FFAR2, FGFR1, FIMP1, FITM1, FOXL2, FOXP1, FUT2, FUT5, FXYD1, GABPB1, GATAD2A, GET4, GFPT1, GJA5, GJA9, GJB2, GJD3, GLRX3, GNPNAT1, GOLGA2, GOLGA6B, GPI, GPR137, GPR179, GPX2,
GRIN3A, GRK6, GTF2I, GTF2IRD2, H2AC18, H2BC18, H3-3B, HAAO, HK2, HNF1B, HNRNPA1, HNRNPA1L2, HNRNPA2B1, HNRNPF, HNRNPH3, HNRNPUL2, HSPA13, IGSF3, IL22, IMPDH1, INPP5E, INS, ITGAV, ITGB5, JSRP1,
JUN, KAT7, KDSR, KIF18B, KIF22, KIF2C, KLF7, KLHL40, KMT2B, KMT2D, KNTC1, KRAS, KREMEN2, KRT16, KRT17, KRT31, KRT6A, KRTAP10-1, KRTAP21-1, KRTAP4-7, LCN6, LENG1, LIMS1, LIN54, LTB4R2,
LUZP1, MAEA, MARK2, MBD3L2, MBTD1, MCU, MDM2, MGAT1, MIB1, MIMS1, MINK1, MMP17, MON2, MPHOSPH6, MPI, MRPS2, MSL1, MSRB1, MTMR3, MTRNR2L1, MYB, MYCBP, MYH3, MZT2A, NAA40,
NAAA, NAGLU, NCLN, NCOA4, NDUFS8, NFKBIB, NGLY1, NPDC1, NPIPA5, NR0B2, NSD1, NSMCE4A, NSMF, NTF3, NUP58, OGDH, OGFOD1, OR1E2, OR4D10, OR4D2, OR8A1, OST4, OXSM, P3H4, PABIR1,
PACS2, PAGR1, PARD3, PARD6B, PARN, PAX8, PCDHA4, PDS5A, PDZK1IP1, PEX1, PFDN4, PGLS, PGM3, PGM5, PGPEP1, PHKG1, PI4KB, PITRM1, PLIN3, PLTP, POLE3, POLE4, POLR1G, PPME1, PRAMEF17,
PRODH2, PRPF39, PRR22, PSAT1, PTDSS1, PTOV1, QRICH1, RAB18, RAB5C, RAD1, RAP1B, RASGRP2, RB1CC1, RBM4, RBM7, RBSN, RC3H1, RDM1, RELA, RERG, RGPD2, RHPN1, RMDN1, RNASEH2A, RNF103,
RPIA, RPL13A, RPL26L1, RPP25L, RPUSD4, RSAD1, RXRA, SAMD12, SAMD4A, SAMD4B, SAXO6, SCAND1, SCNM1, SEC23IP, SEMA3F, SEPHS1, SERP1, SERPINF1, SET, SETD5, SFRP2, SGPL1, SKIC2, SLC15A3, SLC1A5,
SLC20A1, SLC25A28, SLC25A39, SLC2A1, SLC35E3, SLC52A1, SLC5A2, SMAD7, SMARCA5, SMIM17, SNRPB2, SOCS3, SP3, SP8, SPMAP2L, SPRING1, SPTSSA, SREBF1, SREBF2, SSB, ST13, STAMBP, STRA13, STRN4, STT3B,
STX1B, SUCLG1, SUDS3, SUPT3H, SUPT7L, SYNPO2L, SYT15, SYVN1, TADA1, TAOK2, TBC1D28, TBP, TEPSIN, TESK1, TFAP4, TGFBRAP1, TIAL1, TIGD1, TLCD3B, TM7SF2, TMCO6, TMEM127, TMEM131, TMEM208, TMEM240,
TMEM41A, TNPO1, TRAF4, TRIM49C, TRIP13, TRMT61A, TSC22D2, TUBA4A, TUBB4B, TUBD1, TUSC2, UBALD1, UBE2C, UBE2G2, UBE2S, UBE4B, UCHL5, UGP2, UQCC1, USP17L12, USP17L5, UTP6, VAC14, VAPA, VCPIP1,
VKORC1L1, VPS45, VPS4B, VPS52, VPS54, VPS72, VPS8, WDR48, WDR54, WDR83, WDR83OS, WDR88, WWTR1, XRCC4, YWHAZ, ZBTB45, ZBTB7A, ZFP36L1, ZNF100, ZNF133, ZNF22, ZNF28, ZNF506, ZNF511, ZNF593,
ZNF691, ZNHIT1, ZSCAN5B, ZZZ3

Set: UOK101
